# leiomyosarcoma

Organism: Homo sapiens
Source: GenCC gene-disease validity submissions

Genes (2):
- PTEN (phosphatase and tensin homolog): moderate (autosomal recessive, Genomics England PanelApp) PMID:28228279
- FH (fumarate hydratase): moderate (autosomal dominant, Genomics England PanelApp)

Identifier: MONDO:0005058
